Organism: Drosophila melanogaster
Source: Gene Ontology annotations
Aspect: biological process
Evidence codes: IEP expression pattern

Genes annotated directly (1):
- Ance (Angiotensin converting enzyme): involved in, IEP PMID:18171476

GO term: response to symbiotic bacterium
Any process that results in a change in state or activity of a cell or an organism (in terms of movement, secretion, enzyme production, gene expression, etc.) as a result of a stimulus from a symbiotic bacterium, a bacterium living in close physical association with another organism.
Identifier: GO:0009609
Synonyms: response to symbiotic bacteria
Parent terms: is a response to symbiont; is a response to bacterium
